# FOSL2_SK-N-SH_hg19_2

Organism: Homo sapiens
Source: Harmonizome dataset ENCODE Transcription Factor Binding Site Profiles
Set type: transcription factor binding site profile
Association: gene-transcription factor binding site profile associations by binding of transcription factor near transcription start site of gene in cell line
Measurement: transcription factor DNA-binding by ChIP-seq

Genes (406):
ABCA15P ABCB6 ABHD2 ABI3 ABLIM1 ADAMTS14 ADORA3 AEN AGBL5 AHI1 AHI1-DT AKT3 ALCAM ANG ANGPTL4 ANKRD1 ANKRD30BL ANKRD40 ANKRD52 ANLN ARL6IP5 ASAP1 ASB5 ASB9 ASPH
ATF3 AZIN1 BABAM1 BCAR1 BCL3 BCL9L BCRP2 BFSP1 BMAL2 BTBD19 C10orf67 C1QTNF6 CALD1 CAP2 CAPN2 CAV1 CCDC12 CCDC121 CCDC159 CCDC63 CCN2 CD63 CENATAC CHEK2 CHI3L2
CHRNA9 CIZ1 CLCF1 COG5 COL12A1 COL19A1 COL7A1 COPS6 COQ8B COTL1 CPA4 CRABP2 CTHRC1 CTNNAL1 CTTN CTTNBP2NL CYFIP1 DAGLB DAPK3 DAW1 DDIT3 DDR2 DENND3 DHRS3 DHX32
DIRC1 DMBX1 DNAJB1 DNM1 DPP9 DRAXIN DSTN DUS4L DUSP14 DYNLT4 EDN2 EEA1 EFR3B EHD3 EIF4E EIF5 EMP1 EMP3 ENO1 ENO1-AS1 ENO3 ERCC1 ERRFI1 ETV5 EZR
F2R F3 FADD FAM131A FAM184A FAP FBXO11 FLNC FOSL1 FOSL2 FRMD5 FXYD2 GADD45A GBP2 GDPD4 GFAP GLIPR1L2 GNG5 GNGT2 GPBAR1 GPC1 GPN1 GPR39 GPX4 H3-3B
HCFC1R1 HCG11 HDAC7 HEG1 HGSNAT HRH1 HSCB HSPB6 HTR7 IFRD1 IGFBP6 IGFN1 IKBKG IL31RA IL6R IL7R ILF2 INHBA INTU IQCN ISG20 ITGA2 ITGA5 ITGA7 ITPKC
JAK2 JKAMP KBTBD7 KCTD20 KDM6B KLF10 KLHL41 KPNA4 KRT19 KRT33B KRT80 KRTAP21-3 L3HYPDH LAMC1 LGALS1 LINC00114 LINC00161 LINC00265 LINC00273 LINC00460 LINC00862 LINC01011 LINC01555 LINC01963 LINC02817
LINC03042 LMNA LMO7 LOC100126784 LOC100287036 LOC100505782 LOC100505795 LOC100506178 LOC152225 LOC286238 LOC440028 LOC646999 LOC729506 LOXL1 LSMEM1 LY6K LYPD1 MAD2L2 MAP7D1 MARCHF4 MAST2 MATCAP2 MCC MDC1 MED15
MEIOB MELTF MESTIT1 MFAP2 MGAT5B MIAT MICAL2 MICALL1 MICALL2 MIR1245A MIR1245B MIR1288 MIR155 MIR199A1 MIR3148 MIR3190 MIR3191 MIR3198-2 MIR3648-1 MIR3687-1 MIR3926-1 MIR3926-2 MIR3973 MIR4280 MIR4439
MIR4462 MIR4470 MIR4472-2 MIR4492 MIR4505 MIR4521 MIR4648 MIR4653 MIR548AD MIR563 MIR583 MIR639 MIR663A MIR663B MIR760 MMP10 MNT MPP4 MPRIP MPV17 MSMO1 MYBPH MYH9 MYL10 NBR1
NCOA7 NDUFS7 NEURL1 NEXN NFATC2 NIBAN2 NIPSNAP2 NME1 NME1-NME2 NNMT NOCT NR1D1 NUAK1 OR2F2 ORMDL3 PAPPA PDCD1LG2 PEA15 PFN1 PHF19 PHF21A PHYHIPL PITHD1 PJA2 PKP3
PLA2G4F PLAU PLEKHG4 PLEKHJ1 POGLUT3 POLR3E PPP1R14B PPP2CB PPP2R5B PRDM10 PRDM10-DT PRECSIT PROSER3 PRR7 PSMD14 PSMD2 PTPRH PTPRN PXT1 RAB13 RANGAP1 RAPGEF3 RASGRP3 RBM25 RBPJ
RDH13 RHOBTB2 RHOQ RIMKLA RIN1 RIPK4 RNASE4 RNF182 RPL24 RRAS RTN4 RUNX1 S100A10 S100A2 S100A3 SACK1G SBK3 SCAF1 SCARNA27 SCN1B SEMA3C SERPINA3 SERPINB8 SERTAD4 SERTAD4-AS1
SF3A2 SGMS1 SH2D5 SH3D19 SH3RF1 SHC3 SHC4 SHTN1 SLC12A8 SLC22A4 SLC25A26 SLC25A42 SLC25A45 SLC2A2 SLC35G2 SLC38A2 SLC6A17 SLFN12 SMAGP SNORA60 SNORA71A SNORA71B SNORD139 SNORD1A SNORD1B
SNORD83A SP140L SPATA12 STAT5B STK40 STMP1 STX1A SYTL2 SYTL3 TAGLN2 TECR TENT5B TGFBR2 THOC6 TIA1 TLR6 TMEM105 TMEM205 TMEM245 TNC TNFRSF12A TPBG TPM2 TRIB1 TRIM25
TRIM47 TRIP6 TUBA1C TUBB3 TUBB6 TUBG2 UBC UCN2 UPP1 URM1 VEZF1 VIM VOPP1 VTRNA1-1 VTRNA1-2 VTRNA1-3 WASF2 WBP2 XYLT1 YAP1 ZBED2 ZBTB47 ZBTB7B ZMYND11 ZNF217
ZNF219 ZNF227 ZNF235 ZNF620 ZSCAN31 ZYX
